Organism: Homo sapiens
Source: Probes & Drugs

Targets (11):
- ADORA2A (adenosine A2a receptor): biochemical pActivity 4.57
- ALDH1A1 (aldehyde dehydrogenase 1 family member A1): biochemical pActivity 4.62
- BLM (BLM RecQ like helicase): biochemical pActivity 8.55
- CHRM1 (cholinergic receptor muscarinic 1): biochemical pActivity 5.75
- HPGD (15-hydroxyprostaglandin dehydrogenase): biochemical pActivity 4.8
- HSD17B10 (hydroxysteroid 17-beta dehydrogenase 10): biochemical pActivity 4.6
- KDM4E (lysine demethylase 4E): biochemical pActivity 4.5
- MAPT (microtubule associated protein tau): biochemical pActivity 5.05
- PTPN11 (protein tyrosine phosphatase non-receptor type 11): biochemical pActivity 5.1
- RCE1 (Ras converting CAAX endopeptidase 1): biochemical pActivity 5.26
- THRB (thyroid hormone receptor beta): biochemical pActivity 9.0

Compound: PD015456
